MHC class I peptide loading complex
Xenopus tropicalis, Gene Ontology annotations

A large, multisubunit complex which consists of the MHC class I-beta 2 microglobulin dimer, the transporter associated with antigen presentation (TAP), tapasin (an MHC-encoded membrane protein), the chaperone calreticulin and the thiol oxidoreductase ERp57. Functions in the assembly of peptides with newly synthesized MHC class I molecules.

Identifier: GO:0042824
Synonyms: peptide-loading complex
Parent terms: is a membrane protein complex; is a endoplasmic reticulum protein-containing complex; part of endoplasmic reticulum membrane
Child terms with annotated genes: TAP complex (2)
Aspect: cellular component
Evidence codes: IBA biological aspect of ancestor

Genes annotated directly (1):
- tapbpl (TAP binding protein like): part of, IBA

Further genes annotated to more specific terms (2):
tap2, LOC116406716
